thyroiditis
Homo sapiens, Rat Genome Database disease ontology annotations

Inflammatory diseases of the THYROID GLAND. Thyroiditis can be classified into acute (THYROIDITIS, SUPPURATIVE), subacute (granulomatous and lymphocytic), chronic fibrous (Riedel's), chronic lymphocytic (HASHIMOTO DISEASE), transient (POSTPARTUM THYROIDITIS), and other AUTOIMMUNE THYROIDITIS subtypes.

Identifier: DOID:7166
Parent terms: is a thyroid gland disease; is a Inflammation
Child terms with annotated genes: autoimmune thyroiditis (45); Chronic Thyroiditis (22)
Evidence codes: IAGP association of genotype and phenotype; ISO sequence orthology

Genes annotated directly (6):
- ALDOB (aldolase, fructose-bisphosphate B): IAGP from ClinVar PMID:15880727
- BAX (BCL2 associated X, apoptosis regulator): ISO PMID:20968180
- GATA2 (GATA binding protein 2): IAGP from ClinVar PMID:25741868
- MECP2 (methyl-CpG binding protein 2): IAGP from ClinVar PMID:10767337
- RPS6KA3 (ribosomal protein S6 kinase A3): IAGP from ClinVar PMID:25741868
- TBX2 (T-box transcription factor 2): IAGP from ClinVar PMID:25741868

Further genes annotated to more specific terms (45):
BANK1, C1S, CAT, CD4, CD40, CD40LG, CHD5, CIC, COL1A2, CTLA4, FAS, FCRL3, GATA3, GJA1, GJB1, GJB2, HLA-DQA1, HLA-DQB1, HLA-DRA, HLA-DRB1, HSPD1, ICAM1, IFNG, IGSF10, IL17A,
IL4, IL6, IL6R, LRP2, MAGT1, MBL2, MYH7, OBSL1, PSMB9, PTPN22, SORBS1, TBX21, TG, TLR3, TNF, TNFRSF8, TNFSF8, TSHR, VDR, ZFAT
